microRNA set: Sp110
Species: Mus musculus
Database: miEAA, miRTarBase mature

microRNAs (3):
- mmu-miR-3097-3p
- mmu-miR-717
- mmu-miR-743b-5p
